Organism: Mus musculus
Source: Alliance of Genome Resources disease annotations
Evidence codes: IEA electronic annotation

Associated genes (1):
- Mkks: implicated via orthology, IEA based on MKKS (Hsa)

Disease: McKusick-Kaufman syndrome
A syndrome characterized by neonatal onset of genitourinary malformations, especially hydrometrocolpos, polydactyly, and, more rarely, heart or gastrointestinal malformations that has material basis in homozygous or compound heterozygous mutation in MKKS on 20p12.2.
Identifier: DOID:0111255
Synonyms: HMCS; hydrometrocolpos, postaxial polydactyly, and congenital heart malformation; hydrometrocolpos-postaxial polydactyly syndrome; hydrometrocolpos syndrome; MKKS
Parent terms: is a autosomal recessive disease; is a polydactyly; is a congenital heart disease; is a syndrome; is a uterine disease; is a Hydrocolpos; is a Multiple Abnormalities
